NEURODEVELOPMENTAL DISORDER WITH INTRACRANIAL HEMORRHAGE, SEIZURES, AND SPASTICITY
Homo sapiens, Rat Genome Database disease ontology annotations

This disease is an autosomal recessive disorder characterized by prenatal or neonatal onset of intracranial hemorrhage, usually with ventriculomegaly and calcifications, resulting in parenchymal brain damage. Those patients that survive until birth show profound global developmental delay with almost no motor or cognitive skills, hypotonia, spasticity, and seizures. The pathogenesis of the disease likely results from dysfunction of vascular endothelial cells in the brain.

Identifier: DOID:9003965
Synonyms: NEDIHSS
Parent terms: is a Neurodevelopmental Disorders
Evidence codes: IAGP association of genotype and phenotype

Genes annotated directly (1):
- ESAM (endothelial cell adhesion molecule): IAGP from OMIM; IAGP from ClinVar PMID:25741868
